Phenotype: nutrient utilization: absent (sucrose)
Species: Saccharomyces cerevisiae S288C
Database: Saccharomyces Genome Database phenotype annotations
Parent terms: is a nutrient utilization: absent

Genes whose perturbation gives this phenotype (1):
- SUC2 (beta-fructofuranosidase SUC2): reduction of function, classical genetics PMID:7040163
